positive regulation of transcytosis
Homo sapiens, Gene Ontology annotations

Any process that activates or increases the frequency, rate or extent of transcytosis.

Identifier: GO:1904300
Synonyms: up regulation of transcytosis; up-regulation of transcytosis; upregulation of transcytosis
Parent terms: is a positive regulation of cellular process; is a positive regulation of transport; is a positive regulation of multicellular organismal process; is a regulation of transcytosis
Regulates: positively regulates transcytosis
Aspect: biological process
Evidence codes: ISS sequence or structural similarity

Genes annotated directly (1):
- LRP1 (LDL receptor related protein 1): involved in, ISS (occurs in brain microvascular endothelial cell; has input APP)
